Aortic stenosis
Homo sapiens, miEAA, MNDR precursor

microRNAs (5):
hsa-mir-141, hsa-mir-21, hsa-mir-195, hsa-mir-10b, hsa-mir-133a-1
